Organism: Drosophila melanogaster
Source: Gene Ontology annotations
Aspect: biological process
Evidence codes: IBA biological aspect of ancestor; IGI genetic interaction; IMP mutant phenotype; ISS sequence or structural similarity

Genes annotated directly (30):
- Wdr24 (WD repeat domain 24): involved in, IMP PMID:27166823
- Myc (Myc): involved in, IGI with Larp4B PMID:29462618
- Pi3K92E (Phosphatidylinositol 3-kinase 92E): involved in, IGI with Pi3K21B, Pten PMID:11832249; IMP PMID:29514084
- bun (bunched): involved in, IMP PMID:18226226; IMP PMID:18375761
- Torsin (torsin): involved in, IMP PMID:27453503
- InR (Insulin-like receptor): involved in, IMP PMID:11250149; IMP PMID:19910925; IMP PMID:29514084; IMP PMID:33744321
- raptor (raptor): involved in, IBA
- ey (eyeless): involved in, IMP PMID:25234589
- Lnk (Lnk): involved in, IMP PMID:19680438
- sl (small wing): involved in, IMP PMID:22132213
- PIP4K (Phosphatidylinositol 5-phosphate 4-kinase): involved in, IMP PMID:23530222
- puf (puffyeye): involved in, IGI with Myc PMID:24173801; IMP PMID:24173801
- mRpL12 (mitochondrial ribosomal protein L12): involved in, IMP PMID:15692573
- CG7423 (uncharacterized protein): involved in, ISS
- Tcs5 (Threonyl-carbamoyl synthesis 5): involved in, IMP PMID:23444356
- vito (viriato): involved in, IMP PMID:21177347
- Pdk1 (Phosphoinositide-dependent kinase 1): involved in, IMP PMID:11344272; IMP PMID:29514084
- Rheb (Ras homolog enriched in brain): involved in, IMP PMID:12893813
- dco (discs overgrown): involved in, IMP PMID:17134692
- Ilp2 (Insulin-like peptide 2): involved in, IMP PMID:11250149; IMP PMID:19887630
- Hph (HIF prolyl hydroxylase): involved in, IGI with CycD, Cdk4 PMID:14960278; IMP PMID:16179946
- RNaseZ (Ribonuclease Z): involved in, IMP PMID:23867108
- S6k (Ribosomal protein S6 kinase): involved in, IMP PMID:15843412
- RagA-B (Ras-related GTP binding A/B): involved in, IMP PMID:18604198
- srl (spargel): involved in, IMP PMID:23934892
- HDAC3 (Histone deacetylase 3): involved in, IMP PMID:22956542
- Akt (Akt kinase): acts upstream of, IMP PMID:12172554; IMP PMID:17462592; IMP PMID:29514084 | involved in, IMP PMID:10587646; IMP PMID:10962553; IMP PMID:15712201
- CycD (Cyclin D): involved in, IGI with Cdk4 PMID:10970848; IMP PMID:15514060; IMP PMID:15692573
- Orct2 (Organic cation transporter 2): involved in, IMP PMID:16774996
- Cdk4 (Cyclin-dependent kinase 4): involved in, IMP PMID:10970847; IGI with CycD PMID:10970848; IMP PMID:15692573

Further genes annotated to more specific terms (15):
atl, chic, dar1, dsh, fz, Hr51, pk, Rac1, Seipin, shot, spas, spict, stan, Vang, Wnt5

GO term: positive regulation of cell growth
Any process that activates or increases the frequency, rate, extent or direction of cell growth.
Identifier: GO:0030307
Synonyms: up regulation of cell growth; up-regulation of cell growth; upregulation of cell growth
Parent terms: is a regulation of cell growth; is a positive regulation of growth; is a positive regulation of cellular process
Regulates: positively regulates cell growth
Child terms with annotated genes: positive regulation of axon extension (14); positive regulation of sprouting of injured axon (4); positive regulation of dendrite extension (1)
